Organism: Homo sapiens
Source: DisGeNET, all sources
Class: Neoplastic Process

Score 0.3 or more (1):
BMI1

Score below 0.1, mostly text-mined (11):
- ABL1 (ABL proto-oncogene 1, non-receptor tyrosine kinase)
- BCR (BCR activator of RhoGEF and GTPase)
- CCND1 (cyclin D1)
- GADD45A (growth arrest and DNA damage inducible alpha)
- DNMT1 (DNA methyltransferase 1)
- DNMT3B (DNA methyltransferase 3 beta)
- HDAC1 (histone deacetylase 1)
- MECP2 (methyl-CpG binding protein 2)
- MBD2 (methyl-CpG binding domain protein 2)
- MEG3 (maternally expressed 3)
- MIR147A (microRNA 147a)

Disease: Leukemia, Myeloid, Accelerated Phase
UMLS: C0023472
